Organism: Homo sapiens
Source: Probes & Drugs

Targets (18):
- RAB9A (RAB9A, member RAS oncogene family): biochemical pActivity 5.45
- MAPT (microtubule associated protein tau): biochemical pActivity 4.85
- RORC (RAR related orphan receptor C): biochemical pActivity 4.85
- FTL (ferritin light chain): biochemical pActivity 4.8
- KMT2A (lysine methyltransferase 2A): biochemical pActivity 4.9
- LMNA (lamin A/C): biochemical pActivity 8.35
- FBXO3 (F-box protein 3): biochemical pActivity 4.85
- MEN1 (menin 1): biochemical pActivity 4.9
- USP2 (ubiquitin specific peptidase 2): biochemical pActivity 4.7
- L3MBTL1 (L3MBTL histone methyl-lysine binding protein 1): biochemical pActivity 5.1
- POLB (DNA polymerase beta): biochemical pActivity 5.05
- RECQL (RecQ like helicase): biochemical pActivity 4.4
- HSF1 (heat shock transcription factor 1): cellular pActivity 4.49
- FFP: biochemical pActivity 5.15
- ALDH1A1 (aldehyde dehydrogenase 1 family member A1): biochemical pActivity 5.1
- BLM (BLM RecQ like helicase): biochemical pActivity 4.85
- KDM4E (lysine demethylase 4E): biochemical pActivity 4.6
- MCL1 (MCL1 apoptosis regulator, BCL2 family member): biochemical pActivity 5.19

Compound: WAY-608094
